Organism: Homo sapiens
Source: miEAA, miRTarBase mature

microRNAs (2):
hsa-miR-24-3p, hsa-miR-223-3p

microRNA set: CCL3
